Disease: hepatocellular clear cell carcinoma
Species: Homo sapiens
Database: Alliance of Genome Resources disease annotations
Identifier: DOID:5016
Synonyms: clear cell carcinoma of the liver cells; hepatocellular carcinoma, clear cell type
Parent terms: is a hepatocellular carcinoma
Evidence codes: IAGP association of genotype and phenotype; IEP expression pattern

Associated genes (5):
- IDH1 (isocitrate dehydrogenase (NADP(+)) 1): implicated, IAGP PMID:25355558; IAGP PMID:28403884
- IDH2 (isocitrate dehydrogenase (NADP(+)) 2): implicated, IAGP PMID:25355558
- LEP (leptin): marker, IEP PMID:20723213
- LEPR (leptin receptor): marker, IEP PMID:20723213
- TERT (telomerase reverse transcriptase): marker, IEP PMID:20723213; IEP PMID:28460432
